Organism: Homo sapiens
Source: Harmonizome dataset CTD Gene-Disease Associations
Set type: disease
Association: gene-disease associations by manual literature curation
Measurement: association by literature curation

Genes (21):
LINGO1, GABRA1, FOS, TAC1, DRD2, DRD1, GRIN2A, NOS2, PENK, PRKCA, GRIN2B, GNAS, ADORA1, HDAC3, GRIN1, PRKCG, BDNF, ARNT, MAOA, GABBR1, GABRB1

Set: Essential Tremor
A movement disorder that causes involuntary tremors, especially in the hands. It occurs alone without other neurological signs and symptoms. (Human Disease Ontology, DOID_4990)
Link: http://ctdbase.org/detail.go?type=disease&acc=MESH:D020329
